# alpha-1,6-mannosylglycoprotein 2-beta-N-acetylglucosaminyltransferase activity

Organism: Sus scrofa
Source: Gene Ontology annotations
Aspect: molecular function
Evidence codes: IBA biological aspect of ancestor; IEA electronic annotation; ISS sequence or structural similarity

Catalysis of the reaction: UDP-N-acetyl-D-glucosamine + alpha-D-mannosyl-1,6-(N-acetyl-beta-D-glucosaminyl-1,2-alpha-D-mannosyl-1,3)-beta-D-mannosyl-R = UDP + N-acetyl-beta-D-glucosaminyl-1,2-alpha-D-mannosyl-1,6-(N-acetyl-beta-D-glucosaminyl-1,2-alpha-D-mannosyl-1,3)-beta-D-mannosyl-R.

Genes annotated directly (1):
- MGAT2 (alpha-1,6-mannosyl-glycoprotein 2-beta-N-acetylglucosaminyltransferase): enables, IEA; IBA; ISS

Identifier: GO:0008455
Synonyms: alpha-1,6-mannosylglycoprotein beta-1,2-N-acetylglucosaminyltransferase activity
Parent terms: is a acetylglucosaminyltransferase activity; is a catalytic activity, acting on a glycoprotein
